regulation of centrosome cycle (GO:0046605)
Mus musculus, miEAA, GO Annotations indirect mature

microRNAs (15):
- mmu-miR-1199-5p
- mmu-miR-143-3p
- mmu-miR-1955-3p
- mmu-miR-203-3p
- mmu-miR-298-5p
- mmu-miR-329-3p
- mmu-miR-3572-3p
- mmu-miR-362-3p
- mmu-miR-466f-3p
- mmu-miR-466q
- mmu-miR-467f
- mmu-miR-667-3p
- mmu-miR-669c-3p
- mmu-miR-709
- mmu-miR-876-5p
